PPP4C (Homo sapiens): relations recorded in MSigDB transcription factor motif sets

PPP4C has its expression controlled by ELK1; ETS1; ETV7; KAT2B.